# positive regulation of inflammatory response to wounding

Organism: Macaca mulatta
Source: Gene Ontology annotations
Aspect: biological process
Evidence codes: IEA electronic annotation

Any process that activates or increases the frequency, rate or extent of the inflammatory response to wounding.

Genes annotated directly (2):
- GRN (granulin precursor): involved in, IEA
- MDK (midkine): involved in, IEA

Identifier: GO:0106016
Parent terms: is a positive regulation of inflammatory response; is a regulation of inflammatory response to wounding; is a positive regulation of response to wounding
Regulates: positively regulates inflammatory response to wounding
